UCP3 (Homo sapiens): relations recorded in curated interaction databases

UCP3 interacts with DDX1 (BioGRID) [PMID 30295819]; GEMIN5 (BioGRID) [PMID 30295819]; HNRNPD (BioGRID) [PMID 32491174]; MEX3A (BioGRID) [PMID 30295819]; RALY (BioGRID) [PMID 30295819]; RBM47 (BioGRID) [PMID 30295819]; RC3H1 (BioGRID) [PMID 30295819, 32491174]; RC3H2 (BioGRID) [PMID 30295819]; RTCB (BioGRID) [PMID 30295819]; STRBP (BioGRID) [PMID 30295819]; YWHAB (BIND/BioGRID/HPRD) [PMID 10785390]; YWHAG (BIND/HPRD) [PMID 10785390]; YWHAQ (BIND/BioGRID/HPRD) [PMID 10785390]; YWHAZ (BIND/BioGRID/HPRD) [PMID 10785390]; ZC3H7A (BioGRID) [PMID 30295819].